Organism: Mus musculus
Source: MSigDB 2026.2.Mm, BioCarta pathways

Members (22):
Aifm1, Bad, Bax, Bcl2, Casp8, Cycs, Fadd, Map2k1, Map2k4, Map3k1, Mapk1, Mapk3, Mapk8, Nfkb1, Nsmaf, Raf1, Rela, Ripk1, Smpd1, Tnfrsf1a, Tradd, Traf2

Gene list: BIOCARTA_CERAMIDE_PATHWAY
Ceramide Signaling Pathway. Over 1,000 papers and reviews have been written about the role of ceramide in the production of programmed cell death or apoptosis. Ceramide is a sphingosine-based lipid-signaling molecule involved in the regulation of cellular differentiation, proliferation, and apoptosis. This diagram represents some of the current understanding of the cascades that couple ceramide to specific signaling pathways. These cascades illustrate that ceramide can be a growth stimulus or proapototic signal. The ultimate ceramide action is determined within the context of other stimuli and by the subcellular topology of its production and is cell-type specific. There are 2 forms of sphingomyelinase, acid (acid-sphingomyelinase:A-SMase) and neutral (neutral-sphingomyelinase N-SMase), that can produce ceramide. TNF-alpha can stimulate either form of sphingomyelinase as can other death receptors. Different domanis of TNF-alpha stimulate the different Smases. N-SMase stimulation is enhanced by the receptor for activated-C kinase 1 (RACK1). The activity of each form is dependent on the local intracellular pH. In the illustration the forms are seperated to reduce confusion however ceramide produced by either method can stimulate either cascade depending on the presence of specific co-factors and activators. A-SMase has been recognized as one of the required molecules to mediate proapoptotic signalling in cell death induced by a diverse array of stresses such as H2O2, Heat, UV exposure and Radiation. ROS generation in mitochondria activates caspase-3 via cooperation of cytochrome c, Aif and caspase-9 and stimulates or increases ceramide generation through A-SMase in a proaptotic activation cycle. Caspase-3 further increases its own activation by proteolytically cleaving ceramide inhibited catalase which is an inhibitor of ROS generation. Ceramide-activated protein kinase(CARK) also known as Kinase Supressor of RAS (KSR) activity is in some cases the switch point in the balance between proapoptotic and antiapoptotic signals and is also cell-type specific. In endothelial cells for example the activation of KSR is required for apoptosis. In contrast in epithelial cells activation of KSR is required for cell proliferation. An additional switch point is the availability of Bad in the cell. Activation of KSR leads to further mitocondrial stimulation or association with RAS and activation of the Raf1 cascade leading to proliferation or differentiation.
